GO term: fatty acid 2-hydroxylase activity
Species: Danio rerio
Database: Gene Ontology annotations
Description: Catalysis of the hydroxylation of the C-2 position in a fatty acid. The 2-hydroxylation may occur on free fatty acids or within the fatty acyl chain of a sphingolipid.
Identifier: GO:0080132
Synonyms: fatty acid alpha-hydroxylase activity
Parent terms: is a oxidoreductase activity, acting on paired donors, with incorporation or reduction of molecular oxygen, another compound as one donor, and incorporation of one atom of oxygen
Aspect: molecular function
Evidence codes: IEA electronic annotation

Genes annotated directly (1):
- fa2h (fatty acid 2-hydroxylase): enables, IEA
